Organism: Homo sapiens
Source: Enrichr library Rummagene kinases
Set type: gene sets mined from supplementary tables of open-access papers
Resource: https://rummagene.com/

Genes (42):
- ABCB5 (ATP binding cassette subfamily B member 5)
- AKAP9 (A-kinase anchoring protein 9)
- AVPR1A (arginine vasopressin receptor 1A)
- B4GALT6 (beta-1,4-galactosyltransferase 6)
- BCL2L1 (BCL2 like 1)
- CD302 (CD302 molecule)
- CRYAB (crystallin alpha B)
- DAB1 (DAB adaptor protein 1)
- EEF1A2 (eukaryotic translation elongation factor 1 alpha 2)
- ELMO1 (engulfment and cell motility 1)
- EZR (ezrin)
- F3 (coagulation factor III, tissue factor)
- GPRC5C (G protein-coupled receptor class C group 5 member C)
- HNRNPA2B1 (heterogeneous nuclear ribonucleoprotein A2/B1)
- HOPX (HOP homeobox)
- IGSF10 (immunoglobulin superfamily member 10)
- KIT (KIT proto-oncogene, receptor tyrosine kinase)
- LEP (leptin)
- LRFN4 (leucine rich repeat and fibronectin type III domain containing 4)
- MAF (MAF bZIP transcription factor)
- MET (MET proto-oncogene, receptor tyrosine kinase)
- MMP17 (matrix metallopeptidase 17)
- NTN4 (netrin 4)
- PDE3A (phosphodiesterase 3A)
- PI15 (peptidase inhibitor 15)
- RAMP1 (receptor activity modifying protein 1)
- RBMS3 (RNA binding motif single stranded interacting protein 3)
- SAA1 (serum amyloid A1)
- SAA2 (serum amyloid A2)
- SDK1 (sidekick cell adhesion molecule 1)
- SFRP2 (secreted frizzled related protein 2)
- SLC24A3 (solute carrier family 24 member 3)
- SLC7A2 (solute carrier family 7 member 2)
- SLCO4C1 (solute carrier organic anion transporter family member 4C1)
- SMPDL3A (sphingomyelin phosphodiesterase acid like 3A)
- SNRPE (small nuclear ribonucleoprotein polypeptide E)
- TBC1D1 (TBC1 domain family member 1)
- TCF4 (transcription factor 4)
- TERF1 (telomeric repeat binding factor 1)
- TLR3 (toll like receptor 3)
- TMEM119 (transmembrane protein 119)
- TMEM168 (transmembrane protein 168)

Set: PMC6308911-mmc1.xlsx-ChEA IR IGH NGH-Unnamed 33 INSR
Study: PMC6308911
